# Ikzf4 (IKAROS family zinc finger 4)

Organism: Mus musculus
Source: DoRothEA, low-confidence levels D and E
Confidence scale: A (highest, curated) to E (lowest, predicted from motifs or co-expression)

Confidence E, negative mode of regulation (133):
- Macf1 (microtubule-actin crosslinking factor 1)
- Pip4k2b (phosphatidylinositol-5-phosphate 4-kinase, type II, beta)
- Zc3h7b (zinc finger CCCH type containing 7B)
- Ice1 (interactor of little elongation complex ELL subunit 1)
- Ccdc92 (coiled-coil domain containing 92)
- Ryr3 (ryanodine receptor 3)
- Saxo6 (stabilizer of axonemal microtubules 6)
- Mat2a (methionine adenosyltransferase 2A)
- Tmem94 (transmembrane protein 94)
- Nol4l (nucleolar protein 4-like)
- Dnajc27 (DnaJ heat shock protein family (Hsp40) member C27)
- Rev3l (REV3 like, DNA directed polymerase zeta catalytic subunit)
- Bahcc1 (BAH domain and coiled-coil containing 1)
- Wdr19 (WD repeat domain 19)
- Thbs1 (thrombospondin 1)
- Dvl3 (dishevelled segment polarity protein 3)
- Larp4 (La ribonucleoprotein 4)
- Pom121 (nuclear pore membrane protein 121)
- Adar (adenosine deaminase, RNA-specific)
- Phf2 (PHD finger protein 2)
- Hipk3 (homeodomain interacting protein kinase 3)
- Cul1 (cullin 1)
- Clcf1 (cardiotrophin-like cytokine factor 1)
- Asxl1 (ASXL transcriptional regulator 1)
- Rabgap1 (RAB GTPase activating protein 1)
- Sacs (sacsin)
- Nrip3 (nuclear receptor interacting protein 3)
- Zbtb40 (zinc finger and BTB domain containing 40)
- Ids (iduronate 2-sulfatase)
- Bcl9 (B cell CLL/lymphoma 9)
- Zfp592 (zinc finger protein 592)
- Map3k14 (mitogen-activated protein kinase kinase kinase 14)
- Setd1b (SET domain containing 1B)
- Mtr (5-methyltetrahydrofolate-homocysteine methyltransferase)
- Ift38 (intraflagellar transport 38)
- Pi4ka (phosphatidylinositol 4-kinase alpha)
- Neu3 (neuraminidase 3)
- Pfkm (phosphofructokinase, muscle)
- Atn1 (atrophin 1)
- Prrc2a (proline-rich coiled-coil 2A)
- Gpr75 (G protein-coupled receptor 75)
- Sema4c (sema domain, immunoglobulin domain (Ig), transmembrane domain (TM) and short cytoplasmic domain, (semaphorin) 4C)
- C4b (complement C4B)
- Klhl15 (kelch-like 15)
- Brd3 (bromodomain containing 3)
- Ankrd42 (ankyrin repeat domain 42)
- Snrnp200 (small nuclear ribonucleoprotein 200 (U5))
- Rbbp6 (retinoblastoma binding protein 6, ubiquitin ligase)
- Tub (TUB bipartite transcription factor)
- Kat6a (K(lysine) acetyltransferase 6A)
- Gpatch2l (G patch domain containing 2 like)
- Ago1 (argonaute RISC catalytic subunit 1)
- Zfp324 (zinc finger protein 324)
- Ddx23 (DEAD box helicase 23)
- Wdr35 (WD repeat domain 35)
- Ssh1 (slingshot protein phosphatase 1)
- Tstd2 (thiosulfate sulfurtransferase (rhodanese)-like domain containing 2)
- Rad54l2 (RAD54 like 2 (S. cerevisiae))
- Phf21a (PHD finger protein 21A)
- Ddx19a (DEAD box helicase 19a)
- Nacc2 (nucleus accumbens associated 2, BEN and BTB (POZ) domain containing)
- Mcm3ap (minichromosome maintenance complex component 3 associated protein)
- Ciao1 (cytosolic iron-sulfur protein assembly 1)
- Dnah10 (dynein, axonemal, heavy chain 10)
- Tfdp2 (transcription factor Dp 2)
- Kctd2 (potassium channel tetramerisation domain containing 2)
- Ankrd52 (ankyrin repeat domain 52)
- Fam168a (family with sequence similarity 168, member A)
- Rere (arginine glutamic acid dipeptide (RE) repeats)
- Rfx5 (regulatory factor X, 5 (influences HLA class II expression))
- Zfp641 (zinc finger protein 641)
- Mdn1 (midasin AAA ATPase 1)
- Eif4enif1 (eukaryotic translation initiation factor 4E nuclear import factor 1)
- Ankrd11 (ankyrin repeat domain 11)
- Maml1 (mastermind like transcriptional coactivator 1)
- Rprd1b (regulation of nuclear pre-mRNA domain containing 1B)
- Msantd4 (Myb/SANT-like DNA-binding domain containing 4 with coiled-coils)
- Clcn6 (chloride channel, voltage-sensitive 6)
- Slc41a1 (solute carrier family 41, member 1)
- Pcnx1 (pecanex 1)
- Osmr (oncostatin M receptor)
- Taf1 (TATA-box binding protein associated factor 1)
- Zdbf2 (zinc finger, DBF-type containing 2)
- Smarcc2 (SWI/SNF related BAF chromatin remodeling complex subunit C2)
- Arhgef17 (Rho guanine nucleotide exchange factor 17)
- Prpf8 (pre-mRNA processing factor 8)
- Sik3 (SIK family kinase 3)
- Herc2 (HECT and RLD domain containing E3 ubiquitin protein ligase 2)
- Rnf146 (ring finger protein 146)
- Crtc3 (CREB regulated transcription coactivator 3)
- Kctd10 (potassium channel tetramerisation domain containing 10)
- Mgrn1 (mahogunin, ring finger 1)
- Ago3 (argonaute RISC catalytic subunit 3)
- Sf1 (splicing factor 1)
- Nlgn2 (neuroligin 2)
- Csrnp2 (cysteine-serine-rich nuclear protein 2)
- Cdadc1 (cytidine and dCMP deaminase domain containing 1)
- Trim44 (tripartite motif-containing 44)
- Phf12 (PHD finger protein 12)
- Bltp3a (bridge-like lipid transfer protein family member 3A)
- Zcchc24 (zinc finger, CCHC domain containing 24)
- Rcor3 (REST corepressor 3)
- Ncor2 (nuclear receptor co-repressor 2)
- Nr2c2 (nuclear receptor subfamily 2, group C, member 2)
- Phldb1 (pleckstrin homology like domain, family B, member 1)
- Ctdsp2 (CTD small phosphatase 2)
- Mapkbp1 (mitogen-activated protein kinase binding protein 1)
- Coq8a (coenzyme Q8A)
- Bsn (bassoon)
- Mapk9 (mitogen-activated protein kinase 9)
- Abl1 (Abl proto-oncogene 1, non-receptor tyrosine kinase)
- Noazfp (nucleolar atypical zinc finger)
- Zfp142 (zinc finger protein 142)
- Ddx19b (DEAD box helicase 19b)
- Hectd4 (HECT domain E3 ubiquitin protein ligase 4)
- Brpf3 (bromodomain and PHD finger containing, 3)
- Dip2c (disco interacting protein 2 homolog C)
- Cog1 (component of oligomeric golgi complex 1)
- Chd8 (chromodomain helicase DNA binding protein 8)
- Stat5b (signal transducer and activator of transcription 5B)
- Arhgef11 (Rho guanine nucleotide exchange factor 11)
- Mecp2 (methyl CpG binding protein 2)
- Crtc1 (CREB regulated transcription coactivator 1)
- Bace1 (beta-site APP cleaving enzyme 1)
- Dcp1a (decapping mRNA 1A)
- R3hdm1 (R3H domain containing 1)
- Tnpo2 (transportin 2 (importin 3, karyopherin beta 2b))
- Mdc1 (mediator of DNA damage checkpoint 1)
- Zkscan8 (zinc finger with KRAB and SCAN domains 8)
- Prdm11 (PR domain containing 11)
- Cntnap1 (contactin associated protein-like 1)
- Ankfy1 (ankyrin repeat and FYVE domain containing 1)
- Phlpp2 (PH domain and leucine rich repeat protein phosphatase 2)
